GO0035497 camp response element binding
Mus musculus, miEAA, miRWalk GO mature

microRNAs (14):
- mmu-miR-103-3p
- mmu-miR-122-5p
- mmu-miR-134-5p
- mmu-miR-16-5p
- mmu-miR-17-5p
- mmu-miR-181a-5p
- mmu-miR-196a-5p
- mmu-miR-19b-3p
- mmu-miR-301b-3p
- mmu-miR-340-5p
- mmu-miR-425-5p
- mmu-miR-451a
- mmu-miR-758-3p
- mmu-miR-9-5p
